abnormal bone marrow cell physiology
Mus musculus, Mouse Genome Informatics, Mammalian Phenotype annotations of single-gene genotypes

any functional anomaly of any of the cells found in the bone marrow

Identifier: MP:0009278
Parent terms: is a abnormal hematopoietic system physiology
Child terms with annotated genes: abnormal megakaryocyte physiology (4); abnormal megakaryocyte progenitor cell physiology (1)

Genes whose perturbation gives this phenotype (36):
- Rpl27a (ribosomal protein L27A): Rpl27a<Sfa>/Rpl27a<+> PMID:21674502
- Cd247 (CD247 antigen): Cd247<tm2.1Lov>/Cd247<tm2.1Lov> PMID:22945921
- Fpr2 (formyl peptide receptor 2): Fpr2<tm1.2Jimw>/Fpr2<tm1.2Jimw> PMID:20200280
- Dnm2 (dynamin 2): Dnm2<Rbc12>/Dnm2<+> PMID:28466468
- Dkc1 (dyskeratosis congenita 1, dyskerin): Dkc1<tm1Ppp>/Y PMID:12522253
- Cxcl12 (C-X-C motif chemokine ligand 12): Cxcl12<tm3.1(HBEGF/EGFP)Tng>/Cxcl12<+> PMID:20850355
- Clec12a (C-type lectin domain family 12, member a): Clec12a<tm1Jrld>/Clec12a<tm1Jrld> PMID:24631154
- Mmp2 (matrix metallopeptidase 2): Mmp2<tm1Ito>/Mmp2<tm1Ito> PMID:17400654
- Ptpn6 (protein tyrosine phosphatase, non-receptor type 6): Ptpn6<me-B2>/Ptpn6<me-B2> PMID:21435452
- Nlrp3 (NLR family, pyrin domain containing 3): Nlrp3<tm1Wstr>/Nlrp3<+> PMID:19501001; Nlrp3<tm3.1Hhf>/Nlrp3<+> PMID:22558291
- Mir338 (microRNA 338): Mir338<em1Zchn>/Mir338<em1Zchn> PMID:31281513
- Oprm1 (opioid receptor, mu 1): Oprm1<tm1Lyu>/Oprm1<tm1Lyu> PMID:9126934; Oprm1<tm1Lyu>/Oprm1<+> PMID:9126934
- Esr1 (estrogen receptor 1 (alpha)): Esr1<tm1.1Mma>/Esr1<tm1.1Mma> PMID:21444817; Esr1<tm1.1Ohl>/Esr1<tm1.1Ohl> PMID:21444817
- Tsc22d1 (TSC22 domain family, member 1): Tsc22d1<tm1Clgr>/Tsc22d1<tm1Clgr> PMID:19329776
- Kitl (kit ligand): Kitl<tm3.1Pbes>/Kitl<tm3.1Pbes> PMID:19874813; Kitl<tm1.1Sjm>/Kitl<tm1.1Sjm> PMID:22281595
- Bcr (BCR activator of RhoGEF and GTPase): Bcr<tm1(BCR/ABL)Tsr>/Bcr<+> PMID:24095735
- Gpr15 (G protein-coupled receptor 15): Gpr15<tm1.1Litt>/Gpr15<tm1.1Litt> PMID:23661644
- Nudt2 (nudix hydrolase 2): Nudt2<tm1a(EUCOMM)Wtsi>/Nudt2<tm1a(EUCOMM)Wtsi> PMID:34824277
- Abl1 (Abl proto-oncogene 1, non-receptor tyrosine kinase): Abl1<m1>/Abl1<m1> PMID:7671324; Abl1<m1>/Abl1<m1> PMID:19299624
- Azi2 (5-azacytidine induced gene 2): Azi2<tm1Aki>/Azi2<tm1Aki> PMID:23610142
- Rcbtb2 (regulator of chromosome condensation (RCC1) and BTB (POZ) domain containing protein 2): Rcbtb2<tm1.1Xyw>/Rcbtb2<tm1.1Xyw> PMID:26291700
- Lig1 (ligase I, DNA, ATP-dependent): Lig1<tm3Dwm>/Lig1<tm3Dwm> PMID:12124343
- Zdhhc9 (zinc finger, DHHC domain containing 9): Zdhhc9<tm1Lex>/Y PMID:26493479
- Mir142hg (Mir142 host gene (non-protein coding)): Mir142hg<Gt(IST11580H2)Tigm>/Mir142hg<Gt(IST11580H2)Tigm> PMID:24352241
- Socs3 (suppressor of cytokine signaling 3): Socs3<tm1Robb>/Socs3<tm1Robb> PMID:17510322
- Zbtb16 (zinc finger and BTB domain containing 16): Zbtb16<tm1Geno>/Zbtb16<tm1Geno> PMID:23727884; Zbtb16<tm2Geno>/Zbtb16<tm2Geno> PMID:23727884
- Hbb (hemoglobin beta chain complex): Hbb<d4>/Hbb<d4> PMID:3839762
- Mir146 (microRNA 146): Mir146<tm2.1Bal>/Mir146<tm2.1Bal> PMID:21555486
- Flt3 (FMS-like tyrosine kinase 3): Flt3<tm2.1Dosm>/Flt3<+> PMID:24255108; Flt3<tm1.1Dosm>/Flt3<+> PMID:24255108
- Polg (polymerase (DNA directed), gamma): Polg<tm1Jiha>/Polg<+> PMID:23418460
- Zfp36l2 (zinc finger protein 36, C3H type-like 2): Zfp36l2<tm2Pjb>/Zfp36l2<tm2Pjb> PMID:19633199
- Bid (BH3 interacting domain death agonist): Bid<tm1.1Atgr>/Bid<tm1.1Atgr> PMID:22446738
- Mmp9 (matrix metallopeptidase 9): Mmp9<tm1Tvu>/Mmp9<tm1Tvu> PMID:12062105
- Kras (Kras proto-oncogene, GTPase): Kras<tm4.1Bbd>/Kras<tm4.1Bbd> PMID:25359213
- Ccnd3 (cyclin D3): Ccnd3<tm1.1(Ccnd2)Iaai>/Ccnd3<tm1.1(Ccnd2)Iaai> PMID:23079656
- Inpp5d (inositol polyphosphate-5-phosphatase D): Inpp5d<tm1Rkh>/Inpp5d<tm1Rkh> PMID:10606629

Further genes annotated to more specific terms (5):
Nbeal2, Jak2, Nfe2, Prdm11, Dcc
